Organism: Xenopus tropicalis
Source: Gene Ontology annotations
Aspect: cellular component
Evidence codes: IBA biological aspect of ancestor; IEA electronic annotation

Genes annotated directly (6):
- fga: part of, IEA; IBA
- fgb: part of, IEA; IBA
- fgg: part of, IEA; IBA
- fgl1a: part of, IBA
- fgl1b: part of, IBA
- LOC101730283: part of, IEA

GO term: fibrinogen complex
A highly soluble, elongated protein complex found in blood plasma and involved in clot formation. It is converted into fibrin monomer by the action of thrombin. In the mouse, fibrinogen is a hexamer, 46 nm long and 9 nm maximal diameter, containing two sets of nonidentical chains (alpha, beta, and gamma) linked together by disulfide bonds.
Identifier: GO:0005577
Synonyms: fibrinogen
Parent terms: is a extracellular protein-containing complex
